# Migraine with aura

Organism: Homo sapiens
Source: Harmonizome dataset GWAS Catalog SNP-Phenotype Associations
Set type: phenotype
Association: gene-phenotype associations by manual GWAS curation
Measurement: genetic association by data aggregation from genome-wide association and other genetic association studies

A migraine characterized by migraine headache which is preceded or accompanied by a transient focal neurological phenomenon. (Human Disease Ontology, DOID_10024)

Genes (15):
TRPM8, ADARB2, NEDD4L, VSTM4, LIMCH1, CTIF, GFRA1, ACTN4, LOC102723445, SMYD3, SLC35D2, BPIFC, LOC101927558, FBN2, NBEA

Link: https://www.ebi.ac.uk/gwas/search?query=Migraine with aura
